Relations of Homo sapiens FAM210A in MSigDB transcription factor motif sets, through Pathway Commons

FAM210A has its expression controlled by AR; ELK1; FOXA1; GABPA; GABPB2; LEF1; MAZ.